Organism: Rattus norvegicus
Source: miEAA, GO Annotations indirect mature

microRNAs (1):
- rno-miR-9a-5p

microRNA set: histone H3-K14 acetylation (GO:0044154)
